Organism: Mus musculus
Source: MSigDB 2026.2.Mm, Mammalian Phenotype Ontology

Members (225):
A1cf, Aatf, Actr3, Alppl2, Ap1g1, Ap2m1, Ap2s1, Arfgef2, Arpc3, Atp2b1, Atp6v0c, Aurka, B3gat3, B3gnt5, Birc5, Brk1, Capn2, Capn5, Casp8ap2, Ccnk, Ccnt2, Cdc20, Cdc73, Cdca8, Cdh1,
Cdk1, Cdk11b, Cdk8, Cdx2, Chaf1a, Chchd3, Chd4, Chek1, Clptm1, Ctnna1, Cttn, Dcaf1, Dcaf13, Dctn6, Ddah1, Ddx10, Ddx18, Ddx20, Dhx37, Dhx8, Dmap1, Dnajc17, Dsc3, Dtl, Ebna1bp2,
Ect2, Eif3b, Eif4e, Eif5b, Eif6, Emg1, Endog, Eomes, Ercc2, Esco2, Evx1, Exoc1, Faf1, Fasn, Fbl, Fbxo5, Fen1, G2e3, Ganab, Ggn, Gli3, Glul, Gm20517, Gmnn, Gnl3,
Gtf3c1, Hmces, Hmcn1, Hnrnpl, Hsbp1, Impdh2, Ints1, Ints15, Isy1, Itgb1, Iws1, Kansl3, Kat5, Kif11, Kif22, Kit, Klf5, Kmt2a, Kmt5a, Kpna7, Lifr, Lims1, Lrp6, Ltv1, Mapk8ip1,
Matr3, Mcl1, Mcm10, Mcrs1, Med21, Mmachc, Nasp, Nepro, Nifk, Nop53, Npat, Nsmce2, Nup205, Nup214, Odf2, Orc6, Pax6, Pcid2, Pcna, Pcsk1, Pcyt1a, Pdcd2, Pes1, Pfn1, Pik3cb,
Pikfyve, Pla2g3, Plcb3, Plk1, Plrg1, Pnn, Pold2, Polr1a, Polr1b, Polr1d, Polr2b, Polr2j, Polr2m, Pomt2, Pop5, Ppm1b, Prkra, Prpf19, Prpf4b, Psmc3, Psmc4, Puf60, Pum1, Racgap1, Rad51,
Ranbp2, Rbbp4, Rbbp8, Rbm19, Rfx1, Rgs14, Rnf20, Rnpc3, Rpa1, Rps19, Rpsa, Rrm1, Ruvbl1, S100a8, Sars1, Sbno1, Sec24d, Sf3a1, Sf3b1, Sf3b4, Skil, Smarca4, Smarce1, Smn1, Snap23,
Snapc2, Snrnp200, Snrnp70, Spout1, Sptb, Srfbp1, Srsf3, Ssb, Supt6, Tada3, Taf1a, Taf1c, Taf1d, Taf6, Taf8, Tead4, Thoc2, Ticrr, Timm23, Tkt, Tmed10, Tmx2, Top1, Topbp1, Tpm3,
Tpt1, Trrap, Ttc4, Ttyh1, Tubg1, Tyr, U2af2, Uba3, Ubr3, Ubtf, Urb1, Uros, Usp17lc, Usp36, Vcp, Wapl, Wdr36, Wee1, Wtip, Xab2, Zfp335, Zfp407, Zfp622, Zfp830, Znhit3

Gene list: MP_EMBRYONIC_LETHALITY_BEFORE_IMPLANTATION
death anytime between fertilization and implantation (Mus: E0 to less than E4.5)
Exact source: MP:0006204
